TBPL2 (TATA-box binding protein like 2)
Homo sapiens, ChEA3 tissue library, lymphatic

Content: genes co-expressed with the factor in samples of this tissue

Co-expressed genes (299):
KRTAP4-16, NPAP1P6, MICAL3, IGKV1D-33, BBS5, RPL41P2, RP11-192H23.4, MS4A4E, ZDHHC4P1, LINGO3, OR2T35, SLC38A9, FMNL3, BTBD6P1, CIITA, WDFY4, SOX10, SLC7A5P2, MORC4, FP325331.1, SLC22A20P, RP11-497H16.5, ICOSLG, INPP5D, C15orf40,
RNASE10, IGKV3D-11, SPDYE10, AC009022.1, PPM1K, AD000091.3, PRAG1, IFI44L, COL19A1, CYSLTR1, MIDEAS, ZNF318, SPDYE16, IGHG1, XKR9, SAMD9L, BLOC1S6, OR2AS2P, ITPR1, ZNF355P, PRR12, STX7, CLIP2, CTD-2666L21.2, OR2T11,
RP11-12J10.3, TTN, PCSK7, GRIN3B, AC008565.1, FAM53B, PDLIM1P1, METTL21A, PIK3C2B, OR2T10, PNPLA7, IGHV3-16, SIDT2, DCDC2B, ZNF469, AP002381.2, TBC1D8B, KMT2D, RP11-438F14.10, SRRM2, RP11-81A1.8, CTC-281F24.3, EDDM3CP, RP11-564A8.4, AC002400.1,
POLR2J3, MTND3P5, TTLL9, OR2T34, ORAI2, TMEM45A, HCG4P8, LRRC37A4P, ARID1B, CTB-133G6.1, LENG8, NPAP1P4, TRANK1, CRB2, BMP2K, DENND3, PARP14, RYKP1, OGG1, RP1-315G1.1, FSCN2, APC2, AP000769.1, RP3-359N14.1, CCDC141,
PARP15, TSPYL6, FCHSD2, MORN1, OR2T3, PRKD2, TNK2, LPIN1, ORC4, BTN2A2, TSSK4, XAF1, LRRC18, SYNGR1, BICRA, TLR7, HNRNPA1P49, PRRC2B, FCRL1, HCG4P11, HLA-DQA1, PRRT3, PTPN2P1, MEIS2, TRIM22,
MED22, RHBDF2, ANKRD11, ZNF962P, DMWD, FOXP4, SIPA1L3, MTCO1P28, NPIPB9, MGAT5, ABHD17AP1, KRT18P57, XXBAC-BPG246D15.9, UNKL, RHD, ATP9B, PRSS53, YES1P1, LLNLR-304A6.2, TLE3, TCTN1, IQCN, MYO18A, IGLV3-22, PLEC,
ZRSR2P1, ADAM28, GPR52, IGHGP, LPAR5, LARGE2, CD37, RP11-33O4.2, HTN3, MTCL1, FGD2, ZBTB12BP, GS1-124K5.2, ZNF592, SNX29, ARL17A, UBAP1L, PAX5, PLEKHG7, BTLA, FNTAP2, TRAK1, AC013474.4, CARNS1, RP11-460N20.3,
ABHD17AP5, DENND4A, GRK6P1, OGA, PARVG, ADAR, TNFRSF13C, SPDYE3, RP11-193I22.2, TEP1, RPS2P28, IARS2P1, SEL1L3, POU2AF1, HHLA2, AC109486.1, DTX2, NUTM2G, MTCO1P51, IGKV1-39, RABEP2, SETD1B, AVPR2, ANKMY1, ALOX12,
UBE2V2P3, SAMD11P1, CTA-150C2.20, DBNL, SMG1P4, VMAC, MS4A1, RP11-11M20.2, IGHG4, RP11-144H23.2, BCO2, RP11-198M15.1, ATM, WDPCP, PRPF40B, CH507-9B2.1, FNDC9, C4orf36, NEK6, GAD2, VN1R5, DOT1L, AKNA, BCL9L, AFF3,
LYL1, CD74, ZNF587P1, MRNIP, PABPC1P11, ATF7IP, NTAN1P2, SETP11, STKLD1, MYCBP2, C22orf15, ZFP3, PLD4, SVOP, YBX2P1, TMEM131, KPNA5, PLLP, TIGD5, AC067945.3, WDR27, SYVN1, PRCD, OR52P1, HIP1R,
FAM241A, AC011816.1, ZNF418, LL22NC03-88E1.17, ZNF233, AC141586.5, ATP6V0CP1, TPMTP2, IGLL5, STAT2, PRKCE, MIPOL1, TATDN1P1, EP400, OR2G6, SBF1, ARL10, SP100, DNM2, RABL2A, ZNF527, EEF1GP7, HVCN1, ZBTB12, SHISA8,
U51561.1, RPL26P30, CTD-2245F17.3, ZDHHC24, DNAJC16, CACNG8, C2CD3, SYNE3, CTD-2117L12.3, ANKRD44, RCSD1, RP11-747H12.4, CERS4, SNX22, AC087163.2, TSSC2, ARID1A, PLXNA3, NAP1L4P1, RUFY4, ZNF646, PI4KAP2, FAM186B, KCNH8
